microRNA set: hsa05110 Vibrio cholerae infection
Species: Homo sapiens
Database: miEAA, miRWalk Pathways mature

microRNAs (103):
- hsa-miR-99b-5p
- hsa-let-7c-5p
- hsa-miR-128-3p
- hsa-miR-196b-5p
- hsa-miR-18a-3p
- hsa-miR-197-3p
- hsa-miR-10b-5p
- hsa-miR-16-5p
- hsa-miR-9-5p
- hsa-miR-342-3p
- hsa-miR-92a-3p
- hsa-miR-34a-5p
- hsa-miR-149-5p
- hsa-miR-505-3p
- hsa-miR-378a-3p
- hsa-miR-744-3p
- hsa-miR-15a-5p
- hsa-let-7b-5p
- hsa-miR-203a-3p
- hsa-miR-155-5p
- hsa-miR-423-3p
- hsa-miR-509-3p
- hsa-miR-324-3p
- hsa-miR-421
- hsa-miR-1260b
- hsa-miR-1226-3p
- hsa-miR-133a-3p
- hsa-miR-1301-3p
- hsa-miR-1296-5p
- hsa-miR-320a-3p
- hsa-miR-652-3p
- hsa-miR-301a-3p
- hsa-miR-100-5p
- hsa-miR-331-3p
- hsa-miR-22-3p
- hsa-miR-1180-3p
- hsa-miR-182-5p
- hsa-miR-106b-5p
- hsa-miR-644a
- hsa-miR-93-3p
- hsa-miR-30a-5p
- hsa-miR-93-5p
- hsa-miR-17-5p
- hsa-let-7c-3p
- hsa-miR-98-5p
- hsa-miR-193b-3p
- hsa-miR-1295a
- hsa-miR-7-5p
- hsa-miR-335-5p
- hsa-miR-769-3p
- hsa-miR-99a-5p
- hsa-miR-935
- hsa-miR-26b-5p
- hsa-miR-212-3p
- hsa-miR-1303
- hsa-miR-215-5p
- hsa-miR-365a-3p
- hsa-miR-30c-5p
- hsa-miR-222-3p
- hsa-let-7a-5p
- hsa-miR-1226-5p
- hsa-miR-1-3p
- hsa-miR-877-5p
- hsa-miR-503-5p
- hsa-miR-1227-3p
- hsa-miR-221-3p
- hsa-miR-125a-3p
- hsa-miR-375-3p
- hsa-miR-1307-3p
- hsa-miR-455-3p
- hsa-miR-10a-5p
- hsa-miR-19a-3p
- hsa-miR-326
- hsa-miR-296-3p
- hsa-miR-218-5p
- hsa-miR-744-5p
- hsa-miR-3200-3p
- hsa-miR-877-3p
- hsa-miR-433-3p
- hsa-miR-192-5p
- hsa-miR-17-3p
- hsa-miR-196a-5p
- hsa-miR-3176
- hsa-miR-130b-3p
- hsa-miR-15b-5p
- hsa-miR-33b-5p
- hsa-miR-423-5p
- hsa-miR-132-3p
- hsa-miR-181a-5p
- hsa-miR-361-5p
- hsa-miR-30b-5p
- hsa-miR-19b-3p
- hsa-miR-324-5p
- hsa-miR-96-5p
- hsa-miR-484
- hsa-miR-99b-3p
- hsa-miR-1914-3p
- hsa-miR-615-3p
- hsa-miR-124-3p
- hsa-miR-24-2-5p
- hsa-let-7d-5p
- hsa-miR-320b
- hsa-miR-374b-5p
